Organism: Caenorhabditis elegans
Source: Alliance of Genome Resources disease annotations
Evidence codes: IEA electronic annotation

Associated genes (2):
- cnp-2 (Calcineurin-interacting protein 2): marker via orthology, IEA based on MUC1 (Hsa)
- Y46B2A.3 (Fibrinogen C-terminal domain-containing protein): marker via orthology, IEA based on MUC1 (Hsa)

Further genes annotated to more specific terms (1):
acn-1

Disease: measles
A viral infectious disease that results in infection located in skin, has material basis in Measles virus (Morbillivirus hominis), which is transmitted by contact with oronasal secretions, or semen of an infected person. The infection has symptom fever, has symptom cough, has symptom coryza, has symptom conjunctivitis, and has symptom maculopapular, erythematous rash.
Identifier: DOID:8622
Synonyms: morbilli; rubeola
Parent terms: is a Morbillivirus Infections
Child terms with annotated genes: subacute sclerosing panencephalitis (1)
